# cerebrovascular disorders

Organism: Homo sapiens
Source: Harmonizome dataset GAD Gene-Disease Associations
Set type: disease
Association: gene-disease associations curated from genetic association studies
Measurement: genetic association by data aggregation from genome-wide association and other genetic association studies

Genes (15):
- AGT (angiotensinogen)
- ALOX5AP (arachidonate 5-lipoxygenase activating protein)
- ACE (angiotensin I converting enzyme)
- CBS (cystathionine beta-synthase)
- MTRR (5-methyltetrahydrofolate-homocysteine methyltransferase reductase)
- ALOX5 (arachidonate 5-lipoxygenase)
- AGTR1 (angiotensin II receptor type 1)
- RFC1 (replication factor C subunit 1)
- TCN2 (transcobalamin 2)
- MTHFR (methylenetetrahydrofolate reductase)
- DHFR (dihydrofolate reductase)
- PDE4D (phosphodiesterase 4D)
- IL10 (interleukin 10)
- APOE (apolipoprotein E)
- CYP11B2 (cytochrome P450 family 11 subfamily B member 2)
